Phenotype: thin tail
Species: Mus musculus
Database: Mouse Genome Informatics, Mammalian Phenotype annotations of single-gene genotypes
Description: a tail with a smaller diameter than normal
Identifier: MP:0000589
Parent terms: is a abnormal tail morphology

Genes whose perturbation gives this phenotype (5):
- Irs1 (insulin receptor substrate 1): Irs1<Sml>/Irs1<Sml> PMID:20032200
- Col1a1 (collagen, type I, alpha 1): Col1a1<M1Jrt>/Col1a1<+> PMID:24443344
- Dll3 (delta like canonical Notch ligand 3): Dll3<pu>/Dll3<pu>
- Relb (Relb proto-oncogene, NFKB subunit): Relb<shep>/Relb<shep>
- T (brachyury, T-box transcription factor T): T<Wis>/T<+> PMID:8293872
